# positive regulation of adaptive immune response

Organism: Canis lupus familiaris
Source: Gene Ontology annotations
Aspect: biological process
Evidence codes: IBA biological aspect of ancestor; IEA electronic annotation

Any process that activates or increases the frequency, rate, or extent of an adaptive immune response.

Genes annotated directly (1):
- SASH3 (SAM and SH3 domain containing 3): involved in, IBA; IEA

Genes annotated directly: involved in, IEA (4):
AKIRIN2, FADD, PYCARD, SKAP1

Further genes annotated to more specific terms (61):
- A0A8I3NRG2
- A0A8I3P952
- A0A8I3RZ11
- A0A8I3S4T9
- AZGP1 (alpha-2-glycoprotein 1, zinc-binding)
- B2M (beta-2-microglobulin)
- BRD2 (bromodomain containing 2)
- C17orf99
- CARD9 (caspase recruitment domain family member 9)
- CCR2 (C-C motif chemokine receptor 2)
- CD1A8 (CD1a8 protein)
- CD1B (CD1b molecule)
- CD1D (CD1d molecule)
- CD226 (CD226 molecule)
- DENND1B (DENN domain containing 1B)
- DLA-12 (MHC class I DLA-12)
- DLA-79 (MHC class Ib)
- DLA88 (MHC class I DLA-88)
- EP300 (E1A binding protein p300)
- FBXO38 (F-box protein 38)
- FZD5 (frizzled class receptor 5)
- HMCES (5-hydroxymethylcytosine binding, ES cell specific)
- IL12A (interleukin 12A)
- IL12B (interleukin 12B)
- IL12RB1 (interleukin 12 receptor subunit beta 1)
- IL18 (interleukin 18)
- IL18R1 (interleukin 18 receptor 1)
- IL1B (interleukin 1 beta)
- IL23A (interleukin 23 subunit alpha)
- IL23R (interleukin 23 receptor)
- IL4 (interleukin 4)
- KLHL22 (kelch like family member 22)
- KMT5C (lysine methyltransferase 5C)
- LOC100683099 (UL16-binding protein 1)
- LOC119876868 (DLA class I histocompatibility antigen, A9/A9 alpha chain-like)
- MAD2L2 (mitotic arrest deficient 2 like 2)
- MALT1 (MALT1 paracaspase)
- MLH1 (mutL homolog 1)
- MSH2 (mutS homolog 2)
- NECTIN2 (nectin cell adhesion molecule 2)
- NFKBIZ (NFKB inhibitor zeta)
- NLRP10 (NLR family pyrin domain containing 10)
- P18466
- PAXIP1 (PAX interacting protein 1)
- PRKAA1 (protein kinase AMP-activated catalytic subunit alpha 1)
- PRKCZ (protein kinase C zeta)
- PVR (PVR cell adhesion molecule)
- RIF1 (replication timing regulatory factor 1)
- RSAD2 (radical S-adenosyl methionine domain containing 2)
- SECTM1 (secreted and transmembrane 1)
- SHLD1 (shieldin complex subunit 1)
- SLAMF1 (signaling lymphocytic activation molecule family member 1)
- SLC22A13 (solute carrier family 22 member 13)
- TBX21 (T-box transcription factor 21)
- TFRC (transferrin receptor)
- TGFB1 (transforming growth factor beta 1)
- TNFSF13 (TNF superfamily member 13)
- TP53BP1 (tumor protein p53 binding protein 1)
- TRAF2 (TNF receptor associated factor 2)
- YWHAG (tyrosine 3-monooxygenase/tryptophan 5-monooxygenase activation protein gamma)
- ZP3 (zona pellucida glycoprotein 3)

Identifier: GO:0002821
Synonyms: up regulation of adaptive immune response; up-regulation of adaptive immune response; upregulation of adaptive immune response
Parent terms: is a regulation of adaptive immune response; is a positive regulation of immune response
Regulates: positively regulates adaptive immune response
Child terms with annotated genes: positive regulation of adaptive immune response based on somatic recombination of immune receptors built from immunoglobulin superfamily domains (62)
